Organism: Mus musculus
Source: Alliance of Genome Resources curated wild-type expression
Aspect: anatomical structure

Genes expressed here (1):
- Hoxc8 (homeobox C8): (TS20, immunohistochemistry) PMID:8790382

Structure: T6 rib pre-cartilage condensation
Identifier: EMAPA:19394
Parent terms: part of rib pre-cartilage condensation
